Organism: Drosophila melanogaster
Source: Alliance of Genome Resources disease annotations
Evidence codes: IEA electronic annotation

Associated genes (1):
- CG4872 (uncharacterized protein): implicated via orthology, IEA based on CRYM (Hsa)

Disease: autosomal dominant nonsyndromic deafness 40
An autosomal dominant nonsyndromic deafness that has material basis in mutation in the CRYM gene on chromosome 16p12.
Identifier: DOID:0110566
Synonyms: autosomal dominant deafness 40; AUTOSOMAL DOMINANT NONSYNDROMIC HEARING LOSS 40; DFNA40
Parent terms: is a autosomal dominant nonsyndromic deafness
